Normal cross-reacting antigen (CD66c)
Therapeutic Target Database, clinical trial target

Gene: CEACAM6
Synonyms: Nonspecific crossreacting antigen; Non-specific crossreacting antigen; NCA; Carcinoembryonic antigen-related cell adhesion molecule 6; CD66c antigen
Class: Immunoglobulin
Function: Intercellular adhesion occurs in a calcium- and fibronectin-independent manner. Mediates homophilic and heterophilic cell adhesion with other carcinoembryonic antigen-related cell adhesion molecules, such as CEACAM5 and CEACAM8. Heterophilic interaction with CEACAM8 occurs in activated neutrophils. Plays a role in neutrophil adhesion to cytokine-activated endothelial cells. Plays a role as an oncogene by promoting tumor progression; positively regulates cell migration, cell adhesion to endothelial cells and cell invasion. Also involved in the metastatic cascade process by inducing gain resistance to anoikis of pancreatic adenocarcinoma and colorectal carcinoma cells. Cell surface glycoprotein that plays a role in cell adhesion and tumor progression.

Drugs by highest clinical status
Phase 1: BAY 1834942
